Organism: Homo sapiens
Source: Harmonizome

## regulation of fibroblast growth factor receptor signaling pathway involved in neural plate anterior/posterior pattern formation
Any process that modulates the frequency, rate or extent of fibroblast growth factor receptor signaling pathway involved in neural plate anterior/posterior pattern formation. (Gene Ontology, GO_2000313)
Genes: FUZ, NOG, OFD1

## nitrogen catabolite regulation of transcription from rna polymerase ii promoter
A transcription regulation process in which the presence of one nitrogen source leads to the modulation of the frequency, rate, or extent of transcription, from an RNA polymerase II promoter, of specific genes involved in the metabolism of other nitrogen sources. (Gene Ontology, GO_0001079)
Genes: NR1H4

## regulation of transcription from rna polymerase ii promoter by histone modification
A histone modification that results in regulation of transcription from RNA polymerase II promoter. (Gene Ontology, GO_1903756)
Genes: CTBP1

## negative regulation of transcription from rna polymerase ii promoter by glucose
Any process involving glucose that stops, prevents or reduces the rate of transcription from an RNA polymerase II promoter. (Gene Ontology, GO_0000433)
Genes: FOXA2

## negative regulation of transcription from rna polymerase ii promoter in response to endoplasmic reticulum stress
Any process that stops, prevents, or reduces the frequency, rate or extent of transcription from an RNA polymerase II promoter as a result of an endoplasmic reticulum stress. (Gene Ontology, GO_1990441)
Genes: JUN, NCK1

## negative regulation of dna-templated transcription, termination
Any process that decreases the rate, frequency or extent of DNA-dependent transcription termination, the process in which transcription is completed; the formation of phosphodiester bonds ceases, the RNA-DNA hybrid dissociates, and RNA polymerase releases the DNA. (Gene Ontology, GO_0060567)
Genes: PER2

## negative regulation of transcription from rna polymerase iii promoter
Any process that stops, prevents, or reduces the frequency, rate or extent of transcription from an RNA polymerase III promoter. (Gene Ontology, GO_0016480)
Genes: MAF1, NAB2, PRDX5

## positive regulation of dna damage response, signal transduction by p53 class mediator resulting in transcription of p21 class mediator
Any process that activates or increases the frequency, rate or extent of DNA damage response, signal transduction by p53 class mediator resulting in transcription of p21 class mediator. (Gene Ontology, GO_1902164)
Genes: ZNF385A

## positive regulation of termination of rna polymerase ii transcription, poly(a)-coupled
Any process that activates or increases the frequency, rate or extent of termination of RNA polymerase II transcription, poly(A)-coupled. (Gene Ontology, GO_2000806)
Genes: SETX

## phospholipase c-activating g-protein coupled acetylcholine receptor signaling pathway
The series of molecular signals generated as a consequence of a G-protein coupled acetylcholine receptor binding to its physiological ligand, where the pathway proceeds with activation of phospholipase C (PLC) and a subsequent release of inositol trisphosphate (IP3) and diacylglycerol (DAG). (Gene Ontology, GO_0007207)
Genes: CHRM1, CHRM2, CHRM3, CHRM4, CHRM5, GNA15

## negative regulation of fibroblast growth factor receptor signaling pathway involved in neural plate anterior/posterior pattern formation
Any process that stops, prevents or reduces the frequency, rate or extent of fibroblast growth factor receptor signaling pathway involved in neural plate anterior/posterior pattern formation. (Gene Ontology, GO_2000314)
Genes: FUZ, OFD1

## g-protein coupled receptor signaling pathway coupled to cgmp nucleotide second messenger
The series of molecular signals generated as a consequence of a G-protein coupled receptor binding to its physiological ligand, followed by activation of guanylyl cyclase (GC) activity and a subsequent increase in the concentration of cyclic GMP (cGMP). (Gene Ontology, GO_0007199)
Genes: AGT, AGTR2, TBL3

## regulation of cellular ketone metabolic process by negative regulation of transcription from rna polymerase ii promoter
Any process that modulates the frequency, rate or extent of a cellular ketone metabolic process by stopping, preventing, or reducing the frequency, rate or extent of transcription from an RNA polymerase II promoter. (Gene Ontology, GO_0072365)
Genes: NCOR2

## carbon catabolite repression of transcription from rna polymerase ii promoter
A transcription regulation process in which the presence of one carbon source leads to a decrease in the frequency, rate, or extent of transcription, from an RNA polymerase II promoter, of specific genes involved in the metabolism of other carbon sources. (Gene Ontology, GO_0000437)
Genes: FOXA2

## rna polymerase i transcriptional preinitiation complex assembly at the promoter for the nuclear large rrna transcript
The aggregation, arrangement and bonding together of proteins on CORE promoter element DNA of the nuclear large ribosomal RNA (rRNA) transcript to form a transcriptional preinitiation complex (PIC), the formation of which is a prerequisite for transcription from the large rRNA promoter, resulting in the subsequent synthesis of the large rRNA transcript. (Gene Ontology, GO_0001189)
Genes: POLR1E, TAF1B

## regulation of transcription from rna polymerase ii promoter in response to uv-induced dna damage
Any process that modulates the frequency, rate or extent of transcription from an RNA polymerase II promoter as a result of a UV damage stimulus. (Gene Ontology, GO_0010767)
Genes: CHEK1, NEDD4

## fibroblast growth factor receptor signaling pathway involved in hemopoiesis
The series of molecular signals generated as a consequence of a fibroblast growth factor receptor binding to one of its physiological ligands, which contributes to hemopoiesis. (Gene Ontology, GO_0035603)
Genes: FGFR2

## positive regulation of gluconeogenesis by positive regulation of transcription from rna polymerase ii promoter
Any process that activates or increases the frequency, rate or extent of gluconeogenesis by activating or increasing the frequency, rate or extent of transcription from an RNA polymerase II promoter. (Gene Ontology, GO_0035948)
Genes: GCG, KAT2A, KAT2B, WDR5

## regulation of transcription from rna polymerase ii promoter by glucose
Any process involving glucose that modulates the frequency, rate or extent of transcription from an RNA polymerase II promoter. (Gene Ontology, GO_0000430)
Genes: FOXA2, USF1, USF2

## negative regulation of cell-cell adhesion by negative regulation of transcription from rna polymerase ii promoter
A negative regulation of transcription from RNA polymerase II promoter that results in negative regulation of cell-cell adhesion. (Gene Ontology, GO_1900387)
Genes: SNAI2

## regulation of transcription from rna polymerase ii promoter involved in somatic motor neuron fate commitment
Any process that modulates the frequency, rate or extent of transcription from an RNA polymerase II promoter that contributes to the commitment of spinal cord motor neurons to specific motor neuron types along the anterior-posterior axis. (Gene Ontology, GO_0021918)
Genes: PAX6

## regulation of production of small rna involved in gene silencing by rna
Any process that modulates the frequency, rate or extent of the production of small RNA involved in gene silencing by RNA. (Gene Ontology, GO_0070920)
Genes: BCDIN3D, TERT

## fibroblast growth factor receptor signaling pathway involved in neural plate anterior/posterior pattern formation
The series of molecular signals generated as a consequence of a fibroblast growth factor receptor binding to one of its physiological ligands contributing to the anterior/posterior pattern of the neural plate. (Gene Ontology, GO_0060825)
Genes: NOG

## regulation of rna-directed rna polymerase activity
Any process that modulates the frequency, rate or extent of RNA-directed RNA polymerase activity. (Gene Ontology, GO_1900259)
Genes: EIF4A2

## regulation of glycolytic process by negative regulation of transcription from rna polymerase ii promoter
Any process that modulates the frequency, rate or extent of glycolysis by stopping, preventing, or reducing the frequency, rate or extent of transcription from an RNA polymerase II promoter. (Gene Ontology, GO_0072362)
Genes: NCOR1

## regulation of rna polymerase ii transcriptional preinitiation complex assembly
Any process that modulates the frequency, rate or extent of RNA polymerase II transcriptional preinitiation complex assembly. (Gene Ontology, GO_0045898)
Genes: AHR, ATF7IP, CAND1, HMGB1, THRA, WNT10B

## regulation of lipid transport by positive regulation of transcription from rna polymerase ii promoter
Any process that modulates the frequency, rate or extent of lipid transport by activating or increasing the frequency, rate or extent of transcription from an RNA polymerase II promoter. (Gene Ontology, GO_0072369)
Genes: HNRNPK, PPARA

## desensitization of g-protein coupled receptor protein signaling pathway by arrestin
The process that inhibits the signaling function of a G-protein coupled receptor by uncoupling the receptor from its downstream G proteins. (Gene Ontology, GO_0002032)
Genes: ADRB2, ADRB3, ARRB2

## regulation of lipid transport by regulation of transcription from rna polymerase ii promoter
Any process that modulates the frequency, rate or extent of lipid transport by modulating the frequency, rate or extent of transcription from an RNA polymerase II promoter. (Gene Ontology, GO_0072367)
Genes: HNRNPK, NCOR1, PPARA, SREBF2

## carbon catabolite activation of transcription from rna polymerase ii promoter
Any process involving carbon catabolites that activates or increases the frequency, rate or extent of transcription from an RNA polymerase II promoter. (Gene Ontology, GO_0000436)
Genes: FOXA2, NCOA1, USF1, USF2


Collection: GO Biological Process Annotations 2015
